embryonic digestive tract morphogenesis (GO:0048557)
Caenorhabditis elegans, WormEnrichr library GO Biological Process GeneRIF

Set type: genes linked to the term through PubMed papers that mention both

Genes (29):
elt-2, ins-7, skn-1, cgt-3, egl-15, pha-4, sma-1, cdc-25.1, cgt-2, cpz-1, vang-1, set-2, tbx-35, tam-1, pop-1, hlh-6, elt-7, hlh-8, lag-1, pha-1, cgt-1, ten-1, unc-94, ceh-13, pad-2,
daf-16, hpl-1, eps-8, che-1
